Transcription factor: SLC2A4RG (SLC2A4 regulator)
Species: Homo sapiens
Database: ChEA3 tissue library, ovary
Content: genes co-expressed with the factor in samples of this tissue

Co-expressed genes (300):
EMD, MZT2B, REEP4, FASTK, POLR2E, EMC6, KRT10, PPP1R14B, ATP6V0C, PAGR1, TSR3, FARSA, PGP, RNASEH2C, C1orf122, BCL2L12, SAC3D1, ALYREF, YDJC, NDUFS6, PKP3, NDUFAF8, ADAM15, NSUN5, FAM89B,
H1-10, SFN, UBE2S, BORCS6, IMP3, HOMER3, NT5C, TATDN2, WDR18, PIM3, CTDNEP1, UBALD2, DAZAP1, FDX2, FHOD1, RNF126, ARTN, MEN1, OVCA2, MRPS26, CHMP4B, PKMYT1, NICOL1, PPP1R35, GFER,
MYBL2, SIRT7, PRR7, RP11-889L3.4, SLX9, NFKBIL1, TMEM238, STRA13, MRPL4, CEMP1, RALY, CISD3, POP7, NPM3, HSPBP1, PROSER2, CDC37, THAP4, TBCA, ASPHD1, TP53I13, B4GALT2, SNRPA, PTPN1, JPT1,
TMUB1, ARHGDIA, MZT2A, SLC75A1, ANTKMT, PSMD3, POLR3H, SLC25A10, ATP5MC1, ASF1B, PYCR1, CLPP, MAP2K3, NPDC1, SLC25A39, PHLDA2, GAL, DUS1L, SAMD1, RPS9, PNPLA2, KHSRP, CTD-2510F5.6, SIVA1, GADD45GIP1,
MRPL12, UBE2C, RDM1, NKX6-2, RPS21, SNAPC2, MCAT, FAU, PARD6A, MRPS34, SF3B5, AURKAIP1, FAM25A, RPLP1, SF3A2, CCDC137, NOP56P1, MXD3, LORICRIN, DRAP1, ZNF787, ZC3H18, RNF187, SLC29A2, RCCD1,
CHCHD2, RP11-402P6.13, ZNHIT2, SLX1A, PPDPF, RPS28, TIMM13, LYPLA2, HNRNPM, TK1, RPL10AP2, RP11-356M20.2, MTA1, ARL8A, TSPO, WNT7B, GAS2L1, AKT1S1, TUFM, CNFN, TMED9, SRSF9, SIRT6, DOHH, PRDM12,
UBXN6, EMC8, HPCAL1, CLTB, COMTD1, GMPSP1, DDT, PPAN, PITX1, RPS19BP1, CHLSN, SOX15, TICAM1, DYNC2I2, BLOC1S4, NME2, RPL37P6, SH3BP5L, SMIM45, R3HDM4, SCAND1, ADISSP, SRM, MRPS24, FGF8,
PDF, PIP4P1, ATG4B, SLC66A2, KISS1, CSNK1G2, CHCHD10, YKT6, RAB1B, ITPA, CTU1, RP11-691N7.6, TXNL4A, MT-CO3, ATAD3A, DNLZ, WDR54, CHTF8, CDC34, ZNF768, KRT81, SYNGR2, TMEM109, RPSAP15, HM13,
RP11-366M4.17, INAFM1, RBFA, AC007325.4, TMEM256, PEX39, GLRX2, TUSC2, LAGE3, BBC3, TMEM161A, RP11-328L11.1, HNRNPA1P55, C19orf73, SNTA1, CLMB, RRP7A, PFN1, SH3GL1, RAC3, ADM5, LCE3D, SOAT2, SSNA1, AC000089.3,
POLR2L, WDR5, CCDC85B, MACROD1, HCFC1R1, SNRNP70, CETN3, HMCES, AGPAT2, RPSAP73, MRPS2, AC079150.2, ZMYND19, CPLX1, CFL1, METRN, ABHD17A, CAPN12, MTND6P12, SPAG7, ADRM1, PTBP1, HEXIM2, TAF10, RP11-314A20.1,
OSR2, MED19, JMJD8, DDX54, DHRS13, MYDGF, RPLP2, COL8A1, RNF208, RPS23P8, STUB1, PUSL1, LCE3E, MRPS25, CYB5R3, GALR2, MT-ND3, TEDC2, MRPL11, PAXX, MANEAL, POLD2, PAQR4, CLUH, UBE2I,
CATSPER1, NPRL3, OTUD5, GRWD1, MPG, RNPS1, MNX1, RPS12, MTND1P23, HNRNPA0, FLYWCH2, ZMAT2, MRPL41, PDXP, RP11-126D17.1, FAM229A, NDUFB10, RP11-777B9.5, RNPEP, AC144530.1, MRPL38, METTL23, HES4, PPM1G, MAP2K2
